Hepatic Form of Wilson Disease
Homo sapiens, DisGeNET, all sources

UMLS: C1527352
Class: Disease or Syndrome

Score 0.3 or more (24):
- A2M (alpha-2-macroglobulin)
- AHCY (adenosylhomocysteinase)
- ANXA5 (annexin A5)
- APOE (apolipoprotein E)
- ASMT (acetylserotonin O-methyltransferase)
- ATP7B (ATPase copper transporting beta)
- BHMT (betaine--homocysteine S-methyltransferase)
- CAMK2A (calcium/calmodulin dependent protein kinase II alpha)
- CP (ceruloplasmin)
- IL6 (interleukin 6)
- CXCL8 (C-X-C motif chemokine ligand 8)
- IL10 (interleukin 10)
- LOX (lysyl oxidase)
- LOXL2 (lysyl oxidase like 2)
- NDUFB7 (NADH:ubiquinone oxidoreductase subunit B7)
- PPP3CA (protein phosphatase 3 catalytic subunit alpha)
- PPP3CB (protein phosphatase 3 catalytic subunit beta)
- PRNP (prion protein (Kanno blood group))
- SNCA (synuclein alpha)
- TIMP1 (TIMP metallopeptidase inhibitor 1)
- TNF (tumor necrosis factor)
- SDHAF2 (succinate dehydrogenase complex assembly factor 2)
- ANKS1B (ankyrin repeat and sterile alpha motif domain containing 1B)
- HAMP (hepcidin antimicrobial peptide)
